SPRED1
Homo sapiens, miEAA, miRTarBase mature

microRNAs (114):
hsa-miR-1-3p, hsa-miR-103a-3p, hsa-miR-106a-5p, hsa-miR-106b-5p, hsa-miR-1207-5p, hsa-miR-126-3p, hsa-miR-126-5p, hsa-miR-1277-3p, hsa-miR-1277-5p, hsa-miR-132-3p, hsa-miR-138-1-3p, hsa-miR-140-5p, hsa-miR-155-5p, hsa-miR-15a-5p, hsa-miR-15b-5p, hsa-miR-16-5p, hsa-miR-17-5p, hsa-miR-1909-3p, hsa-miR-190a-3p, hsa-miR-190a-5p, hsa-miR-190b-5p, hsa-miR-194-5p, hsa-miR-195-5p, hsa-miR-20a-5p, hsa-miR-20b-5p,
hsa-miR-25-5p, hsa-miR-302a-3p, hsa-miR-302b-3p, hsa-miR-302c-3p, hsa-miR-302d-3p, hsa-miR-302e, hsa-miR-31-3p, hsa-miR-31-5p, hsa-miR-3117-5p, hsa-miR-3125, hsa-miR-3160-3p, hsa-miR-3175, hsa-miR-3201, hsa-miR-335-5p, hsa-miR-372-3p, hsa-miR-373-3p, hsa-miR-374b-3p, hsa-miR-375-3p, hsa-miR-377-5p, hsa-miR-379-3p, hsa-miR-380-3p, hsa-miR-3916, hsa-miR-411-3p, hsa-miR-424-5p, hsa-miR-425-5p,
hsa-miR-4275, hsa-miR-4487, hsa-miR-4495, hsa-miR-451b, hsa-miR-4524a-5p, hsa-miR-4524b-5p, hsa-miR-455-3p, hsa-miR-4662a-5p, hsa-miR-4668-3p, hsa-miR-4686, hsa-miR-4695-5p, hsa-miR-4696, hsa-miR-4720-3p, hsa-miR-4722-5p, hsa-miR-4763-3p, hsa-miR-4768-3p, hsa-miR-4791, hsa-miR-4796-3p, hsa-miR-4804-3p, hsa-miR-486-3p, hsa-miR-497-5p, hsa-miR-5011-5p, hsa-miR-503-5p, hsa-miR-519d-3p, hsa-miR-520a-3p,
hsa-miR-520b-3p, hsa-miR-520c-3p, hsa-miR-520d-3p, hsa-miR-520e-3p, hsa-miR-520f-3p, hsa-miR-520g-3p, hsa-miR-520h, hsa-miR-526b-3p, hsa-miR-545-3p, hsa-miR-548ao-5p, hsa-miR-548ax, hsa-miR-548az-5p, hsa-miR-548e-5p, hsa-miR-548t-5p, hsa-miR-558, hsa-miR-5585-5p, hsa-miR-5700, hsa-miR-589-3p, hsa-miR-602, hsa-miR-6086, hsa-miR-646, hsa-miR-6499-3p, hsa-miR-6516-5p, hsa-miR-658, hsa-miR-665,
hsa-miR-6721-5p, hsa-miR-6722-3p, hsa-miR-6731-5p, hsa-miR-6805-5p, hsa-miR-6834-3p, hsa-miR-6838-5p, hsa-miR-6840-3p, hsa-miR-6859-5p, hsa-miR-7-1-3p, hsa-miR-7-2-3p, hsa-miR-802, hsa-miR-8063, hsa-miR-8085, hsa-miR-93-5p
